Organism: Mus musculus
Source: Enrichr library MGI Mammalian Phenotype Level 4 2024
Set type: genes associated with a phenotype
Resource: http://www.informatics.jax.org/

Genes (42):
Aire, Arhgef1, Camp, CCL13, Ccr7, Cd207, Cd302, Ciita, Clec10a, Clec4d, Col10a1, F2rl1, Fcer1g, Flt3, Flt3l, Gmds, Ighm, Il15, Il34, Irf4, Itgax, Itgb2, Jak3, Lmbr1l, Map3k14,
Mmp9, Mycl, Nfkb2, Nlrp10, Pclaf, Prkce, Relb, Spp1, Stat2, Tcf3, Tlr8, Traf6, Trpm4, Uaca, Xcl1, Xcr1, Zbtb46

Gene list: Decreased Dendritic Cell Number MP:0008127
